# PMC4243378-13059 2014 494 MOESM1 ESM.xlsx-S1 6 Gene Sets CIITA BIs-All CIITA Not RFX5 RFX5

Organism: Homo sapiens
Source: Enrichr library Rummagene transcription factors
Set type: gene sets mined from supplementary tables of open-access papers
Resource: https://rummagene.com/

Genes (287):
CXXC1, RAPGEF2, CD81, CAP1, H4C11, CIRBP, TBCCD1, ATP6V1C1, YEATS4, TMBIM4, RBM7, CDK19, HNRNPCL1, H4C2, PPP4R3B, H4C12, CD68, H4C16, NABP1, FOXN2, SUPT5H, NUDT15, HLA-DQA1, SGK1, PNRC1,
SPOP, RPL12, ZC3H6, RHOQ, RNF135, LRCH3, CD7, RPS27, TPGS1, JUN, NDUFAF3, KLF6, CCDC9B, OPA3, NEK9, PABPC3, ACTR2, ALOX5AP, CCL2, ZNF267, SLAMF7, PTBP1, GBP3, RPS11, CCNL1,
SLC39A13, ZFP36L1, CEBPB, IRF7, GBP1, SLX4IP, PPP1R10, TYMP, KAT7, CHMP1B, RHBDF2, H1-2, MGAT1, CCDC57, SCAF1, ROCK1, SIRPB1, EIF1B, CMKLR1, RAB10, IBA57, UQCR10, HECA, CCR1, SYNGR2,
BRD2, IRF2BP2, NFKBIA, STAT1, MEPCE, TNF, SAT1, RNF181, ZC3H4, TRA2B, STK40, PABPC1, LYZ, AKT1S1, LEMD2, HLA-DQB1, BSCL2, ODAD3, CTBS, MAFB, IL15, H4C13, GBP5, NDUFA6, YES1,
RSRP1, UBP1, DENND4A, COQ10B, HNRNPCL4, LCP2, ST3GAL1, TSSC4, MACC1, NAGK, FOS, MEMO1, FER, SECISBP2, SAP18, H4C8, PCYT1A, OAZ1, ETV6, DAPP1, HLA-DQB2, CCDC174, TRMO, HNRNPC, CTSZ,
DIABLO, LY9, PTK6, SRSF5, CALHM6, PRMT2, SRSF3, WDR74, P2RX1, ZNF184, ZMPSTE24, ERLIN2, CEBPZOS, EEF2, H4C15, MED28, H4C6, OMA1, AHR, FGL2, GBP2, TNRC6B, DMXL2, SHF, DENND4B,
JUNB, GLUL, APOL1, SCO2, FUZ, H4C3, USP42, GOLGB1, USO1, KLHL24, SCAF11, ZEB2, MNDA, WDR54, PNISR, HNRNPCL2, ALCAM, ALOX5, IRF2, TRIM38, AFF1, RBM39, TENT5C, PCGF1, IRF1,
KDM7A, G3BP2, SLC43A2, DPAGT1, TXNIP, DNAJC27, CDC5L, H4C1, TYROBP, NCKAP1L, USP15, MANF, HNRNPH3, MPDU1, ATF7IP, SRRM1, SPG11, HEXIM1, ERP29, NOP53, CD274, TAF10, RNF149, SP1, TIPARP,
EIF4A1, TM6SF1, SOCS1, DUSP6, SLC2A6, KLHDC7B, H2BC5, TANK, TOMM40L, ARF6, TMEM126A, RPL28, MRPL42, HLA-DQA2, TPM3, JMJD1C, AGBL5, FIZ1, ENTPD1, RPL22L1, EEF1A1, SRSF7, ASGR2, ANKRD22, DDAH2,
MS4A14, H4C5, FTH1, BCL6, CTSB, ADCY7, H4C4, RXRB, CD86, PLEKHO1, IFI30, KDM4A, MS4A7, APOL2, ETF1, MSL2, TAGAP, TMEM107, H4C14, KHDC4, CDKN1A, SETDB2, XPO6, SIRPG, ZBTB4,
H3-5, RGS5, ARPC1B, CCDC124, IFNGR1, FTL, SLC25A47, SEC23IP, PLEK, TINF2, DUSP28, ACTB, TMEM259, NSRP1, ZFAND5, CYB5D2, PREPL, H4C9, HNRNPK, KRTCAP2, REXO1, CCL8, TSPOAP1, H3-3A, EEF1A1P5,
SLC25A19, KLF7, CLEC10A, PRR14, DYNC2I2, PYHIN1, DUSP1, RAB30, B2M, TMSB4X, LAP3, EIF1

Study: PMC4243378
